ZEB2 (zinc finger E-box binding homeobox 2)
Homo sapiens, ChEA3 tissue library, lymphatic

Content: genes co-expressed with the factor in samples of this tissue

Co-expressed genes (300):
FBXO15, ADAM32, PEAK1, B4GALNT2, FGF13, TIGD1, TACC1, ADAMTS2, ADGRE2, CDH11, TMTC1, INTU, VPS13D, ZNF37A, SHOC1, NOPCHAP1, AKR1B15, LHFPL5, SYNE1, MESTP1, RP11-1110J8.1, CCDC169, ZBTB20, PLXNC1, AJAP1,
ARHGAP28, STAB2, TET2, PCDH7, RTN1, ALPK1, MEFV, TPRXL, RP11-93M12.1, RP11-484L7.2, SMCHD1, EFHC1, MYLK3, RBMS1P1, PCDH17, RP11-848G14.5, CFLAR, IFNK, CLN5, MTND5P32, RP11-676B18.2, SPTLC3, WDFY3, ZNF471, LRRK2,
TBCAP2, ITGA1, BPIFA3, INSR, OR5AO1P, RP11-925D8.3, PDGFRA, ADGB, MAGI2, SYNE2, RP11-358D17.1, ARHGAP5, ADAMTS5, TRAPPC3L, NFASC, SNX18, DICER1, AKAP13, SOD2, TNS1, TMC2, CCNG1P1, SIPA1L1, PRDM5, ZNF160,
AGFG1, ZDHHC15, USP34, C2CD2, HMCN1, NAV3, LPP, IL1R2, PITPNM3, MEF2A, SDK1, LRP1, TPH2, CPEB4, CORIN, CYB5R4, RP11-274B21.1, BACH1, GABRB2, ASPA, RP11-648L3.1, RP11-335M9.1, ERVW-1, POU5F2, MTCYBP23,
NLRC4, OR5BQ1P, TEX35, NUP58P1, TNS3, OR5BP1P, PICALM, GADL1, NDST1, PSD3, KATNBL1P5, SEMA3D, KDM7A, DELEC1, RP3-400B16.2, MAFB, TAS2R40, LARGE1, SFRP4, RP11-631M6.3, LRRC25, RPS12P24, CHRM5, MMP8, CSF3R,
TDRD6, RP11-9J18.1, MYO9B, CREB5, SYT15, VNN3P, DMXL2, CHD9, GPM6B, BRD10, ABCA1, OLFML2A, DAAM2, CD36, LRCH1, TAS2R30, MCF2L2, TIMP3, ASH1L, CCSER1, SLC5A12, CREBBP, VPS13C, OR51R1P, FER,
RP11-313C15.2, NAIP, XPO6, PCNX1, VCAN, SIRPB2, ETS2, AFAP1L2, CLDN18, TMEM14EP, MTRNR2L1, IGHV3-33, SLC14A2, KCNV1, CYP46A1, CTD-2554C21.2, DOCK11, IGHJ4, CPED1, TTC7B, OR2AJ1, NAMPT, AC004945.1, CD163, RP11-494K3.2,
ASB4, NXNL2, ZNF670-ZNF695, RP11-526I8.2, PADI2, CSF1R, HAUS1P3, IQCF3, SETX, UBR4, ADAMTS16, TRIM4, CDH4, RNF150, SLIT2, CYBB, EPHA8, RP11-187E13.3, RAPGEF5, ZNF366, AL023806.1, SIMC1, RP11-588D3.1, SIGLEC9, ZNF562,
CR1, JMJD1C, PURA, EP300, MYCBP2, SMAD2, ZNRF2, MGAM, RP3-340B19.5, RP11-386I23.1, SH3BP2, SZT2, FAM181B, CYP7B1, USP24, SLC8A1, NBPF19, DOP1A, FCAR, NIN, GAS7, AC233755.2, MAP3K5, BBIP1, VNN1,
RP11-712L6.8, ZNF516, EIF4A1P1, CFL1P1, KLF8, GRK3, RP11-373N22.4, RP11-182I10.1, COBLL1, VNN2, FRK, SUCNR1, IGHV1OR15-2, RBM47, COL6A3, MCC, PCF11, NOS3, TGFBR3, MARCHF1, PIK3AP1, OR5G1P, HIPK3, TLR1, ZNF415P1,
SSH2, IGHV4-55, AKAP9, CHD2, MTRNR2L12, COL14A1, UBE3D, RP11-62G11.1, CPM, MEGF11, BIRC6, EEIG2, PTPRG, CAPS2, AC104651.3, TUT7, STAB1, NSD3, NIPBL, LRMDA, OLA1P3, FLT3, RP11-136F16.2, SCAF11, SMAP2,
ROCK2, QTMAN, RP11-455G16.1, CHMP1B2P, AC073850.6, MTRF1LP2, RALGAPA1, BOD1L1, HAUS1P1, CARINH, RP11-169K17.2, DYRK1A, FGD4, USF3, ZNF746, OVCH1, SETD2, NAT8B, KIAA1328, P2RY6, IRAK3, TSHZ2, CYP1B1, VMP1, AFF1
